Organism: Rattus norvegicus
Source: miEAA, miRWalk GO mature

microRNAs (2):
- rno-miR-34a-5p
- rno-miR-494-3p

microRNA set: GO0009267 cellular response to starvation
